GO term: positive regulation of somatostatin secretion
Species: Bos taurus
Database: Gene Ontology annotations
Description: Any process that increases the rate, frequency, extent of the regulated release of somatostatin from secretory granules in the D cells of the pancreas.
Identifier: GO:0090274
Parent terms: is a regulation of somatostatin secretion; is a positive regulation of peptide hormone secretion
Regulates: positively regulates somatostatin secretion
Aspect: biological process
Evidence codes: IBA biological aspect of ancestor

Genes annotated directly (1):
- SCT (secretin): involved in, IBA
